GO0042989 sequestering of actin monomers
Homo sapiens, miEAA, miRWalk GO mature

microRNAs (12):
hsa-miR-615-3p, hsa-miR-30a-5p, hsa-miR-17-5p, hsa-miR-146a-5p, hsa-miR-484, hsa-miR-1-3p, hsa-miR-101-5p, hsa-miR-126-3p, hsa-miR-26b-5p, hsa-miR-155-5p, hsa-miR-193b-3p, hsa-miR-30c-5p
